Organism: Homo sapiens
Source: Enrichr library ARCHS4 TFs Coexp
Set type: genes whose expression correlates most with the named gene across public RNA-seq samples
Resource: http://amp.pharm.mssm.edu/archs4

Genes (299):
AAK1, ABCA9, ABHD1, ABHD18, AC006509.7, AC008565.1, AC073065.3, AC156455.2, ACOT11, ADAM32, ADAMTSL3, AGO3, AKAP5, AKAP9, AKR1B15, ANK3, ANKRD12, ANKRD36, ANKRD36B, ANKRD36BP2, ANKRD36C, ANKS1B, AP000769.1, AP002962.1, AP4S1,
ARHGAP28, ARID1B, ASB3, ASPA, ASTN2, ATP9B, BAZ2B, BCLAF3, BLOC1S6, BLTP1, BRWD1, C12orf60, C12orf76, C2orf81, C2orf92, C4orf36, C5AR2, CA5A, CA5B, CACNB4, CACNG8, CATSPERG, CCDC122, CCDC125, CCDC144A,
CCDC148, CCDC169, CCDC180, CCDC30, CCDC7, CCDC91, CCNB3P1, CDKL5, CFAP54, CFAP69, CFAP92, CHST12, CIMIP5, CLN5, CNKSR3, CRYBB2P1, CTD-2521M24.4, CTD-2554C21.2, CYB5R5, CYP46A1, CYSLTR1, DAPK2, DCDC1, DGKE, DISP2,
DMAC2L, DPEP3, DPP6, DPY19L2P2, DRC8, EFCAB12, EFCAB13, EFCAB3, EFCAB5, EFCAB6, EPB41L4A, EXOSC6, FAM153B, FAM221A, FAM227A, FAM228B, FAM241A, FAM47E, FBXO15, FER1L5, FGD4, FRK, FRRS1L, FSIP2, FTO,
GADL1, GALR1, GNRHR2, GPR137C, GSTO2, GTF2IP7, GTF2IRD2, GYG2P1, HAGH, HCAR1, HELB, HERC1, HNRNPA1P54, HOOK3, HTN1, HTRA4, HYCC2, IFT38, INO80C, INTU, IQCF3, IZUMO1, KCNB1, KCNE4, KCNG4,
KCNV1, KIAA1328, KIAA2012, KIF3A, KIR3DX1, KLF1, L3MBTL1, LDHAL6CP, LINC02210, LPAL2, LRP2BP, LRRC37A3, LRRC7, LYPD5, MAB21L3, MACROD2, MAGI2, MAST1, MBD5, MCF2L2, MGAT4C, MIGA1, MIPOL1, MORC4, MORN3,
MPLKIP, MPV17L, MTND6P4, MTRFR, MYLK3, MYO9A, MYT1L, N4BP2L2, NCOR1, NEDD4, NOPCHAP1, NOS1, NPFFR1, NPIPB4, NTRK3, NXNL2, ODF2L, OLA1P3, ORC4, PATE4, PCDH11Y, PCDHA4, PCLO, PCMTD1, PEAK1,
PGBD4, PGM5P2, PKD1L2, PLA2G12A, PLA2G4C, PLEKHA1, POLR1HASP, POTEC, PPIAL4G, PUS7L, RAB3IP, REX1BD, RGPD5, RILPL1, RIMS2, RNFT2, RP11-1023L17.1, RP11-10O17.1, RP11-111M22.2, RP11-124L9.2, RP11-153M7.3, RP11-307A17.2, RP11-386I23.1, RP11-455G16.1, RP11-484L7.2,
RP11-749H20.3, RP11-80H5.5, RP3-449O17.1, RPAP2, RPS6KA5, RSF1, RUFY3, SCAI, SCN1A, SDCCAG8, SENP7, SFT2D2, SGK3, SHISA9, SLC14A2, SLC35E3, SLC71A3P, SLFN12L, SLITRK5, SPATA17, SPATA6L, SPINK9, SPRED3, SRD5A1, SRGAP3,
STK3, SULT1B1, SUZ12P1, SZT2, TAOK1, TCAF2, TCEAL2, TCTN2, TEX9, TIGD1, TMEM105, TMEM106B, TMEM116, TMEM182, TMEM192, TMEM212, TNRC6B, TOGARAM2, TPH2, TRAPPC3L, TRIM72, TTC3, TTC39B, TTC7B, TTLL7,
TUT4, UBN2, UNC80, USF3, USP8, VPS13B, VPS53, VWA5B1, WDPCP, WDR97, WHAMM, WHAMMP2, WHAMMP3, WTIP, XPNPEP3, YIPF4, ZBTB20, ZBTB25, ZBTB8B, ZC3H11D, ZC3H8, ZDHHC15, ZKSCAN3, ZNF233, ZNF26,
ZNF264, ZNF280D, ZNF333, ZNF37A, ZNF37BP, ZNF382, ZNF442, ZNF445, ZNF471, ZNF483, ZNF506, ZNF562, ZNF605, ZNF665, ZNF667, ZNF670-ZNF695, ZNF674, ZNF688, ZNF713, ZNF774, ZNF793, ZNF8, ZNF891, ZSCAN30

Gene list: ZC3H6 human tf ARCHS4 coexpression
